GO term: negative regulation of long-term synaptic depression
Species: Macaca mulatta
Database: Gene Ontology annotations
Description: Any process that stops, prevents or reduces the frequency, rate or extent of long term synaptic depression.
Identifier: GO:1900453
Synonyms: down regulation of long term synaptic depression; down-regulation of long term synaptic depression; downregulation of long term synaptic depression
Parent terms: is a negative regulation of biological process; is a positive regulation of synaptic transmission; is a regulation of long-term synaptic depression
Regulates: negatively regulates long-term synaptic depression
Aspect: biological process
Evidence codes: IEA electronic annotation

Genes annotated directly (1):
- AGER (advanced glycosylation end-product specific receptor): involved in, IEA
